Organism: Xenopus laevis
Source: Alliance of Genome Resources disease annotations
Evidence codes: IEA electronic annotation

Associated genes (1):
- enam.L (enamelin L homeolog): implicated via orthology, IEA based on ENAM (Hsa)

Disease: amelogenesis imperfecta type 1C
An amelogenesis imperfecta that has material basis in homozygous mutation in the enamelin gene (ENAM).
Identifier: DOID:0110056
Synonyms: AI1C; Amelogenesis Imperfecta, Local Hypoplastic Type, Autosomal Recessive; amelogenesis imperfecta type IC; hypoplastic amelogenesis imperfecta, with or without openbite malocclusion, autosomal recessive
Parent terms: is a autosomal recessive disease; is a amelogenesis imperfecta
